# hindbrain tangential cell migration

Organism: Danio rerio
Source: Gene Ontology annotations
Aspect: biological process
Evidence codes: IMP mutant phenotype

The migration of a cell in the hindbrain in which cells move orthogonal to the direction of radial migration.

Genes annotated directly (1):
- prickle1b (prickle homolog 1b): acts upstream of or within, IMP PMID:17651720

Identifier: GO:0021934
Parent terms: is a cell migration in hindbrain
